Organism: Mus musculus
Source: TransmiR v3, ChIP-seq

Level 1: binding at a predicted promoter (1):
mmu-mir-101c

Transcription factor: Foxp2 (forkhead box P2)
